Organism: Homo sapiens
Source: Enrichr library Rummagene kinases
Set type: gene sets mined from supplementary tables of open-access papers
Resource: https://rummagene.com/

Genes (37):
- ACAA1 (acetyl-CoA acyltransferase 1)
- ATOX1 (antioxidant 1 copper chaperone)
- BPHL (biphenyl hydrolase like)
- C1QBP (complement C1q binding protein)
- CNPPD1 (cyclin Pas1/PHO80 domain containing 1)
- COQ9 (coenzyme Q9)
- COX4I1 (cytochrome c oxidase subunit 4I1)
- CTSA (cathepsin A)
- DCAF11 (DDB1 and CUL4 associated factor 11)
- ENDOG (endonuclease G)
- GATD3 (glutamine amidotransferase class 1 domain containing 3)
- GCSH (glycine cleavage system protein H)
- GOT2 (glutamic-oxaloacetic transaminase 2)
- GPX1 (glutathione peroxidase 1)
- GRHPR (glyoxylate and hydroxypyruvate reductase)
- GUK1 (guanylate kinase 1)
- HCCS (holocytochrome c synthase)
- IDH2 (isocitrate dehydrogenase (NADP(+)) 2)
- LAGE3 (L antigen family member 3)
- LAMTOR5 (late endosomal/lysosomal adaptor, MAPK and MTOR activator 5)
- LYSET (lysosomal enzyme trafficking factor)
- MGAT1 (alpha-1,3-mannosyl-glycoprotein 2-beta-N-acetylglucosaminyltransferase)
- MIPEP (mitochondrial intermediate peptidase)
- MRPL12 (mitochondrial ribosomal protein L12)
- MRPS18B (mitochondrial ribosomal protein S18B)
- NDUFA9 (NADH:ubiquinone oxidoreductase subunit A9)
- NDUFC1 (NADH:ubiquinone oxidoreductase subunit C1)
- NDUFS2 (NADH:ubiquinone oxidoreductase core subunit S2)
- NDUFV2 (NADH:ubiquinone oxidoreductase core subunit V2)
- RABAC1 (Rab acceptor 1)
- RGL2 (ral guanine nucleotide dissociation stimulator like 2)
- SLC25A11 (solute carrier family 25 member 11)
- SND1 (staphylococcal nuclease and tudor domain containing 1)
- SSNA1 (SS nuclear autoantigen 1)
- TUFM (Tu translation elongation factor, mitochondrial)
- WDR45 (WD repeat domain 45)
- WDR77 (WD repeat domain 77)

Gene list: PMC8200445-JCSM-12-629-s002.xlsx-RET Vs disuse-Up RET And Down Disuse Modules RET
Study: PMC8200445
